Organism: Homo sapiens
Source: ChEA3 tissue library, osteoblast
Content: genes co-expressed with the factor in samples of this tissue

Co-expressed genes (300):
NPY, JPH1, HMX1, GALNT13, ADGRB1, MPO, SLC17A6, XIRP2, MYCL, BMP7, PLPPR3, CRACD, GZMB, PBX3, MYOG, ARPP21, LBX1, RGS1, LRRC17, ALPK3, CHRNA1, PRDM13, RBM24, SFTA3, MATK,
LHX1, WNT3A, FCER1A, TRIM51HP, ELAVL2, OR2L1P, DUSP9, L1CAM, LHX6, PAX7, PRAME, MEPE, MSTN, AMH, LIN28B, RAPSN, OR2W3, RP6-24A23.6, SHD, AC006548.26, AC073464.11, AP000362.1, CASP1P1, CH17-60O17.1, CH17-60O17.4,
CTD-2272G21.1, CTD-2526L21.2, CTD-2587H24.4, CTD-2651B20.2, CYP4F32P, DUX4L10, DUX4L11, DUX4L14, DUX4L15, ENSAP3, FAM8A3P, FGFR1OP2P1, GAGE12C, GAGE12D, GKN3P, HBZ, HMGB1P29, IGHV3-79, IGLV3-29, IGLV7-46, KRTAP8-2P, LA16C-349E11.1, MAGEB2, MGAT2P1, MRPL50P1,
MTCO2P4, MYCLP2, NCOR1P3, OR8S21P, PPP1R26P3, PPP1R2P5, RP1-66C13.4, RP11-1149M3.2, RP11-130N24.2, RP11-16F15.4, RP11-179A10.3, RP11-197B12.1, RP11-294C11.11, RP11-300I6.5, RP11-366M4.14, RP11-408E5.4, RP11-432M8.19, RP11-544M22.3, RP11-636N17.1, RP11-983G14.2, RP4-607J2.1, RPL7P3, RPP40P2, SSR1P2, TRBV12-2,
TRIM43CP, TRIM51BP, UGT1A5, USP17L12, USP17L21, VDAC1P12, VN1R91P, IGHV3-42, RP11-294C11.3, UNCX, VGLL2, ASB5, IRS4, MYOD1, MYF5, GATA5, F13A1, OR10R3P, FNDC5, ACTC1, NCAPGP2, WT1, MYBPC1, KCNH2, C6orf15,
MNX1, TNNC1, BECN2, GPR179, PAGE2, MTCO3P24, RP11-320N7.1, KLHL41, UTF1, AC006022.4, AF238380.8, FAM166AP1, FGF4, FIGLA, IL6RP1, MS4A13, OR7E83P, RP11-230C9.1, RP5-1100H13.3, RP5-831C21.1, SPIC, TRIM49D1, YY1P1, TAC3, TNNI1,
RP1-302G2.5, MYL1, MYMK, CDH15, POU4F1, CHRND, XAGE1A, MYH7, SMYD1, CIR1P2, BPIFA1, SOX8, MYL2, NPY5R, GABRA3, EPHA7, NKX2-1, MAGEB6, PRR35, PRRT4, FITM1, HAND1, CDX2, HOXB6, MYO3A,
MYBPH, SFRP5, NOP56P2, ADGRA1, RP11-775A1.2, ARHGAP4, HOXB8, ACTA1, MMP9, RP11-723C11.2, JAG2, AVPR2, KCNQ2, NNAT, HOXB5, FOXD3, BEND4, CT45A10, UTS2R, NGFR, CBFA2T3, THEM7P, TNNT2, MYL11, KCNN3,
KLK8, HOXB3, CAMKV, CAV3, NKX2-4, CHRNG, NKX3-2, SP9, NCAM1, EN2, PAGE5, SOX21, NALF2, NRAP, IGFBPL1, SGCA, ANKRD34B, SPTBN2, SAGE1, HS3ST5, MYO18B, DUSP13B, XIRP1, SBK2, DUX4L13,
GH2, IGHVII-65-1, GATA3, ELMOD1, TNFRSF13C, TCF15, MAPK15, PCLO, HOXB9, NES, CKM, PITX3, FLT4, TRGV2, MB, CDK5R1, GATA4, AC079987.2, RP13-26D14.2, MEGF10, MAGEA2, MUSK, KLHL40, MAGEA4, MSI2,
TRIM58, NKAIN4, MAGEA1, OLIG2, KIF26A, FEV, RBFOX1, FAM163B, PRF1, CDHR1, GATM, HOOK1, WSCD1, DACH1, RASGRF1, TESC, RP11-551L14.8, TNNT3, MYF6, ACTB, CHRNA4, VASH2, ATP2B1, DOK7, MGAT5B,
YBX2, CHD7, GBX1, ST8SIA5, AGGF1P2, TMEM229A, RP1-85D24.1, CLCN5, COX6A2, DLL1, SPANXN3, FXYD6, CA2, PRPH, ZBED10P, SLITRK5, C19orf33, PIK3R3, HTR2C, FOXO6, NUP210P1, RP11-169D4.4, RPL23AP28, FGFR4, BHLHE23

Transcription factor: POU3F2 (POU class 3 homeobox 2)
